GO term: adenine nucleotide transport
Species: Schizosaccharomyces pombe
Database: Gene Ontology annotations
Description: The directed movement of adenine nucleotides, ATP, ADP, and/or AMP, into, out of or within a cell, or between cells, by means of some agent such as a transporter or pore.
Identifier: GO:0051503
Parent terms: is a purine nucleotide transport
Child terms with annotated genes: ADP transport (2); ATP transport (2); NAD transport (1); 3'-phosphoadenosine 5'-phosphosulfate transport (1); 5'-adenylyl sulfate transmembrane transport (1)
Aspect: biological process
Evidence codes: IBA biological aspect of ancestor

Genes annotated directly (1):
- mrx21 (coenzyme A/ diphosphate transporter): involved in, IBA

Further genes annotated to more specific terms (3):
- SPOM_SPBC12D12.05C (calcium-binding subfamily carrier protein)
- anc1 (ATP:ADP antiporter Anc1)
- yea6 (NAD+ transporter)
